# PMC7538956-41467 2020 18817 MOESM1 ESM.docx-15-P53 Pathway Gene Set 5 TP53

Organism: Homo sapiens
Source: Enrichr library Rummagene transcription factors
Set type: gene sets mined from supplementary tables of open-access papers
Resource: https://rummagene.com/

Genes (24):
RPL18, RAP2B, RETSAT, RAB40C, S100A10, RB1, RAD51C, RNF19B, RAD9A, RPS12, PTPN14, RCHY1, RPL36, RALGDS, PRMT2, RXRA, S100A4, PROCR, RRAD, RHBDF2, RPS27L, PTPRE, RGS16, RRP8

Study: PMC7538956
